Ezetimibe BOSS
Homo sapiens, Enrichr library DSigDB

Set type: genes related to a drug: targets, kinase assay hits, perturbation signatures and literature links
Resource: http://tanlab.ucdenver.edu/DSigDB/DSigDBv1.0/

Genes (28):
ABCA1, ABCC2, ABCG8, ACKR5, ALB, APOB, BBS9, CACNA1H, CDT1, CETP, F9, FTH1, GCG, GYPE, HBB, HSD11B1, IL6, INS, LEP, NPSR1, PCSK9, PHETA1, PNPLA3, PPARG, RBM15,
SLC17A5, SREBF2, TPM3
